nanophthalmos
Mus musculus, Alliance of Genome Resources disease annotations

A microphthalmia that is characterized by a small eye with a short axial length, severe hyperopia, an elevated lens/eye ratio, and a high incidence of angle-closure glaucoma.

Identifier: DOID:0080634
Synonyms: nanophthalmia
Parent terms: is a microphthalmia
Evidence codes: IEA electronic annotation; TAS traceable author statement

Associated genes (5):
- C1qtnf5 (C1q and tumor necrosis factor related protein 5): implicated via orthology, IEA based on MFRP (Hsa)
- Mfrp (membrane frizzled-related protein): implicated via orthology, IEA based on MFRP (Hsa)
- Myrf (myelin regulatory factor): implicated via orthology, IEA based on MYRF (Hsa)
- Prss56 (serine protease 56): implicated, TAS (Prss56<em2(IMPC)J>) PMID:40154727
- Tmem98 (transmembrane protein 98): implicated via orthology, IEA based on TMEM98 (Hsa)

Shown not to apply (1):
- Tmem98 : not implicated, TAS (Tmem98<em1Siggs>) PMID:37419942
